Organism: Homo sapiens
Source: DGIdb

Targets (11):
- CLK4 (CDC like kinase 4): DTC
- LIMK1 (LIM domain kinase 1): DTC
- CSNK1G1 (casein kinase 1 gamma 1): DTC
- TAOK1 (TAO kinase 1): DTC
- SLK (STE20 like kinase): DTC
- GSK3B (glycogen synthase kinase 3 beta): inhibitor; DTC, GuideToPharmacology
- CDK2 (cyclin dependent kinase 2): DTC
- CDK1 (cyclin dependent kinase 1): inhibitor; GuideToPharmacology, TTD
- GSK3A (glycogen synthase kinase 3 alpha): inhibitor; DTC, GuideToPharmacology
- RPS6KB1 (ribosomal protein S6 kinase B1): DTC
- MAPK1 (mitogen-activated protein kinase 1): inhibitor; GuideToPharmacology, TTD

Compound: LADUVIGLUSIB
